# mitochondrion distribution

Organism: Candida parapsilosis CDC317
Source: Gene Ontology annotations
Aspect: biological process
Evidence codes: IEA electronic annotation

Any process that establishes the spatial arrangement of mitochondria between and within cells.

Genes annotated directly (1):
- TUB1 (alpha-tubulin): acts upstream of or within, IEA

Further genes annotated to more specific terms (2):
- TUB2 (beta-1 tubulin)
- CPAR2_200420 (uncharacterized protein)

Identifier: GO:0048311
Synonyms: distribution of mitochondria; mitochondrial distribution
Parent terms: is a mitochondrion localization
Child terms with annotated genes: mitochondrion inheritance (1); intracellular distribution of mitochondria (1)
